# Medullary Carcinomas

Organism: Homo sapiens
Source: Rat Genome Database disease ontology annotations
Evidence codes: EXP inferred from experiment

A carcinoma composed mainly of epithelial elements with little or no stroma. Medullary carcinomas of the breast constitute 5%-7% of all mammary carcinomas; medullary carcinomas of the thyroid comprise 3%-10% of all thyroid malignancies. (From Dorland, 27th ed; DeVita Jr et al., Cancer: Principles & Practice of Oncology, 3d ed, p1141; Segen, Dictionary of Modern Medicine, 1992)

Genes annotated directly (2):
- HPGD (15-hydroxyprostaglandin dehydrogenase): EXP from CTD PMID:11352223
- RET (ret proto-oncogene): EXP from CTD PMID:7915165

Further genes annotated to more specific terms (4):
NTRK1, MEN1, ESR2, PRLR

Identifier: DOID:9006195
Synonyms: Medullary Carcinoma
Parent terms: is a neuroendocrine carcinoma; is a Ductal, Lobular, and Medullary Neoplasms
Child terms with annotated genes: medullary thyroid carcinoma (5)
